BRD4 (bromodomain containing 4) (part 18 of 18)
Homo sapiens, GTRD 20.06

Method: at least one ChIP-seq meta-cluster of the factor in the promoter, -1000 to +100 bp from the transcription start site

Bound genes, continued:
UGT1A4, NTS, VIP, MIR93, ENSG00000235357, ENSG00000250049, DFFBP1, CLDND2, ITPR2, AL138966.2, LOC100652758, ENSG00000257021, AC023078.1, LINC03063, ENSG00000275054, HMGB2, NAGS, RN7SL351P, AC053503.5, RNU6-848P, ZNF609, PRAM1, ENSG00000216723, FBXO31, GUK1,
TTPAL, SLC25A24, LINC01283, AC074327.1, WDR7-OT1, ENSG00000267583, FJX1, ENSG00000263585, TLE3, BKGD, TRAV8-1, RNU1-141P, ARPC1A, ENSG00000251440, GFPT1, CDH1, SLC35B1, ENSG00000225522, AL512347.1, RIC3-DT, AL117328.2, ATG16L1, TPRKB, RPS20P25, ENSG00000170688,
AF001548.2, RPL36AP38, AC122710.1, LOC124904695, RNA5SP475, CCNI, FOXN3-AS2, STAT3, ENSG00000239280, MIR4500, AC020658.3, ENSG00000231070, ENSG00000225969, AL133343.1, ENSG00000224358, ENSG00000172014, ENSG00000217950, FRG1JP, ENSG00000271365, SUGP1, ADAM33, RNU4-86P, ENSG00000260123, RN7SL234P, ENSG00000275468,
RNU7-170P, AL049597.2, STK16, LENG9, ENSG00000276868, METTL17, ANO3, ENSG00000241889, LOC105374088, LINC02522, ZNF530, TMEM254, RNU7-120P, AC007038.2, OTX1, AC011468.5, SPTLC1P3, NRIP3-DT, SLC22A20P, TMEM39A, RNA5SP209, XPOT, LINC02153, CFAP276, CENPL,
MIR6853, BNIPL, DLX4, TRADD, ENSG00000279236, ZNF184, RNU6-281P, USF1P1, AC016999.1, LOC100506474, AC022364.1, ABCC5, CCT6P3, ENSG00000220600, UBAP1, MRPL33, LINC02118, LINC02613, GPSM2, RN7SKP52, PSMA6, ENSG00000259699, ENSG00000251131, ENSG00000223908, LOC107985126,
ENSG00000275320, TLCD4-RWDD3, ENSG00000231276, TUBAP7, HAVCR2, RPL23AP51, AC012150.1, SPTLC1P4, ENSG00000213303, AL807761.3, IGLL5, ENSG00000280212, VCF2, GPRC5A, Z69720.1, ENSG00000234962, H2BC18, CCL23, ENSG00000254244, SPECC1L, PDIA2, ANKRD11-AS2, AC108097.1, HIP1, SMAP2,
SCN11A, PCTP, AC008770.3, HCST, PCDHA7, MTARC2, SGPL1, ENSG00000224087, LINC01484, PRRT3, CIB4, TRPM3, AC068308.1, AP001610.3, AC060234.3, SKI, SMPD4P1, AC005703.1, SMURF2, MIR942, SNCA-AS1, KIAA0513, TMEM132E, GSE1-AS1, ENSG00000270435,
LOC102724159, LOC124900363, RN7SL387P, RNU7-49P, AC009097.3, AMER3, HYOU1-AS1, COG6, ENSG00000232702, AC064807.4, BALR6, ATP6V1E2, ENSG00000213078, KCTD9, ADAD1, CCNC, LGI1, SLC7A6OS, PARK7P1, ATP5MJ, AC092924.1, PMM1, ENSG00000265402, ENSG00000263482, ZNF771,
PPARGC1B, ENSG00000241788, LRP5L, ENSG00000256709, TMEM200B, ENSG00000213122, ENSG00000251209, TAOK2, THUMPD3-AS1, LOC101929657, CCNH, LINC00426, TMEM220-AS1, AP001437.1, ENSG00000231525, ENSG00000248288, FAM230J, RN7SL440P, OLIG1, LINC02984, AC079031.1, ENSG00000184188, C4orf36, SUCLG1, LOC107984643,
RPL17P30, BFSP2-AS1, SIX4, S100A16, C1RL-AS1, AC096677.2, AL590068.2, AC012564.1, CLVS2, ZC3HAV1, MAPK3, AC008115.2, ENSG00000219201, LOC105375344, EAF2, TATDN1, SNORA3C, SNHG11, GPX2, ZNF80, AL358292.1, ENSG00000267162, ATAD3B, CD320, LOC124901194,
TAFA1, ENSG00000255166, RPL26P30, ENSG00000214890, ENSG00000180867, ENSG00000262759, MTND4LP5, SLC6A3, FGF14-IT1, ENSG00000254892, MIR3622B, ENSG00000237646, NAP1L3, CHCT1, AC015802.5, MIR4716, NGLY1, MLANA, HCCS-DT, ENSG00000241947, MYMK, EFHC2, AC008957.3, AC008808.2, KRT13,
HPN-AS1, ATF6-DT, TRAJ53, RNU6-1205P, RNU6-360P, ENSG00000279963, HOXC8, G6PC3, AC139491.3, LOC100507250, TRBJ2-7, ENSG00000226554, RAD21, ENSG00000261102, SCFD2, LINC02741, AC004466.1, MTCO1P4, AP3S2, KHSRP, PARP12, AP000892.1, C10orf95-AS1, SLPI, ENSG00000279421,
SPATA8-AS1, MSGN1, ENSG00000271414, RNU1-91P, PPID, AL157392.4, MT-RNR1, SACS-AS1, STK38L, AC092944.1, SPCS2, SRI-AS1, GSG1L2, MIR2276, ENSG00000229118, ENSG00000279555, Z97192.1, RGS8, ENSG00000241438, LINC01667, AC110767.1, LOC124907913, SERPINA7P1, GALNT13-AS1, MIR544B,
ENSG00000242147, DEAF1, FGF3, AC004771.4, AL731568.1, SV2C, RBM33-DT, AC104964.3, ENSG00000279953, ECHDC1, LOC100132280, ENSG00000233643, ZNF287, MIR6754, TEMN3-AS1, RPL36AP48, ZNF585B, TAF1, AC012557.2, ENSG00000238085, RPS10P30, AC114776.1, MTPN, OBSL1, CFAP73,
UBA1, AL592494.1, AC004232.1, EIF4EBP1, OR7E38P, LOC100533706, SAMM50P1, RNU7-69P, SYNGR3, ITGB1-DT, LOC124900495, ENSG00000233460, MIR6759, ENSG00000230425, UTP3, CHST12, RLN2, TRBJ2-3, SNORD115-41, LOC100422497, ENSG00000232654, PITPNM3, CSMD1, AC245041.2, RPL7AP6,
AC068898.2, ENSG00000229241, ALKAL1, ENSG00000235833, FGF22, RNU6-2, LOC339685, ENSG00000278969, WHSC1L2P, ENSG00000224556, ENSG00000259242, RRP1, NECAP1, CALHM3, CYP2C19, RNU6-780P, AC093833.1, IGKV2D-24, CPT2, WHR1, ENSG00000281167, LINC01098, SHC4, LOC286083, ENSG00000271455,
THBS3, LINC00958, IRAK4, AC016396.2, MIR1322, DAPK2-AS1, SKP1, AC008735.2, DECR2, SRCIN1, AC015853.2, TAS2R38, TOMM70, WDR73, ENSG00000229758, ZNF317, ENO2, RPL12P36, ENSG00000282855, AC008154.1, ENSG00000267278, SENP8, OR7E55P, TUBB6, JARID2-AS1,
CPM, AL353771.1, COX5BP8, SNORD34, LOC285097, ENSG00000279075, RN7SL782P, XRCC3, SDC2, AL590867.1, AC022166.2, ENSG00000249650, MAP3K7CL, ENSG00000205464, MAN2A1, ENSG00000263082, NPBWR2, NTSR2, GLCCI1, RFX7, NUMA1, CISTR, ENSG00000259167, C16orf54, ENSG00000281548,
PLA2G5, VHL, BDH1, RNA5SP185, IL22RA1, ANKRD20A5P, NUTF2P5, ADRB2, RN7SKP254, ATG10, ENSG00000252804, GLIS2, PPT2-EGFL8, PRR16, ENSG00000234709, CYYR1, CBFA2T3, NOLC1, IGHV3-11, UHMK1, MIR30D, RSKR, LINC02658, AC135012.1, ENSG00000252284,
RDH8, ENSG00000256007, ASF1A, IL13RA1, SLC43A3, LINC00273, ASL, PPA2, ENSG00000216360, UBE3C, MIR196A1, ENSG00000263013, ZDHHC8BP, ENSG00000227634, PLK2, AC010907.1, ENSG00000230280, SNRNP35, SPTY2D1, ENSG00000275944, PLRG1, ENSG00000183674, ENSG00000250325, PRAME-AS, AC004448.1,
RPS15AP22, GRSF1, RABL2B, TRIM39, DERL1, MIR759, ALYREF, AC108704.1, PPP1R1AP1, AC012442.2, MIR548A1, KRT86, ENSG00000270778, EP300, RPL35AP17, AC121333.1, ENSG00000261039, AC008507.2, ENSG00000253415, PFDN4, MIR548T, PIGFP3, AL139130.1, KRTAP11-1, PAMR1,
TRIR, AC016831.1, SNORA27, KIF26B-AS1, ZNF143-AS1, AC073610.2, UBXN6, RPS3AP48, LOC100507053, ENSG00000201384, CHD8, PHYH, GDF9, ZNF667-AS1, ENSG00000227078, ENSG00000214465, CCAT2, TOX-DT, RNU6-615P, SLIRP, AL161757.2, SMPD4, IQSEC3-AS3, ENSG00000276556, AC073283.1,
ENSG00000278041, LINC01690, ENSG00000231841, GRPR, MIR539, AFF2, AC079988.1, AC062015.1, AC135371.1, C9orf163, ENSG00000262691, ENSG00000260350, FLJ16779, LOC124904880, AL353614.1, EGLN1, MIR4703, RNU6-925P, RPL13AP5, C1orf174, ENSG00000234397, ENSG00000266086, JKAMPP1, ENSG00000229097, ENSG00000258376,
ENSG00000278943, UCHL1, RDH13, ERCC6L2, RPL35AP, RPL23AP69, TEKT3, DNM1L, COTL1, AP001439.1, FAM177B, RPS10P1, ENSG00000203648, COL4A2, RN7SL19P, LINC01229, ST13, ENSG00000235532, AF001548.1, TCEANC2, Z95331.1, ENSG00000237637, SCIRT, LOC124903094, LINC01782,
KIAA1586, RPL7AP10, RUSC1-AS1, RNU6-665P, CTSK, TESK1, AVEN, AC027277.1, SLC52A1, LOC100130587, AL121929.1, RIN3, MED28P6, AC004946.2, ENSG00000246877, AGA-DT, ENSG00000283580, AC092436.3, ATF7-AS1, ENSG00000257252, AC022511.1, AC015908.4, CKS2, CT55, RBM8A,
ENSG00000261317, ENSG00000235239, MGST2, SPIN2P1, AL359397.1, RPL21P9, RNU6-513P, AP001469.1, ENSG00000226229, PRSS3P1, NME3, AC027801.3, POU2AF3, ENSG00000254479, MFSD11, NUCKS1, RPSAP40, FCMR, EML1, L1CAM-AS1, ENSG00000223965, LAMA2, MIR411, ENSG00000253981, NDUFS5P1,
TYW1B, NME4, EPPIN, RNU7-192P, LOC101928450, ENSG00000235186, LINC02124, ENSG00000236318, FAM89A, UBE2B, SUPT3H, ENSG00000214264, AC009276.1, IGFBP7-AS1, LINC02251, CTIF, GIMD1, AC127459.1, RN7SKP29, AC025284.1, ENSG00000225842, HEXD, AC022007.1, PLA2G2E, MYL4,
ENSG00000259433, MIR6076, ENSG00000267827, AC025437.4, ENSG00000250654, TRAV17, AC013472.3, FDPSP9, ATP6V1F, ENSG00000233304, SAMD13, AC104982.2, ENSG00000270177, TYW5, RNU6-678P, ENSG00000232849, HFM1, ENSG00000223986, RPL10P16, ENSG00000248113, POGLUT2, PPP1R1A, ENSG00000255377, VPREB3, GNMT,
SCNN1A, ARHGAP8, AC127496.5, AC022706.1, ENSG00000244932, TRIM59-IFT80, ENSG00000224988, GP6, ZCCHC24, SNORA63, SLC6A9, LINC00943, CYP3A51P, OR8B4, RN7SL408P, NIPBL, AC007879.2, AL031733.2, ENSG00000256221, IRX2, RNF186, LOC392787, MIR451B, MIR550A3, PRPSAP1,
LINC01331, APTX, LINC01802, TUBG1, ZNF541, TNFRSF10A, MCMDC2, FKBP2, AL161725.2, CAV2-DT, AK1, ENSG00000103832, AC117498.1, NFIA-AS1, ZNF621, LINC01614, ENSG00000228167, IFI27L2, NCF1, ENSG00000251188, SLC33A1, ARL2, MRGPRX9P, ENSG00000224933, LINC03002,
SNRNP27, MT-TE, AKT3, PTPRK, AC027097.2, ENSG00000273171, LOC124900315, TM4SF18, LINC02050, PABPN1L, RPLP2, NUDT11, ZNF225-AS1, ENSG00000264538, ENSG00000230910, ENSG00000267264, AC012213.4, RNU6-560P, SYPL2, AL450322.1, CDCA7P1, PKNOX2, PHRF1, UTP15, MIR4512,
LINC02511, UBTF, ENTPD5, TKT, JAK1, SNORD115-40, LINC01703, AC099788.1, CDK10, AC068473.5, IFNA11P, AL359081.1, CIROZ, SLC67A1-AS, ENSG00000219375, RPL6P10, DIAPH1, ENSG00000264315, AL138689.1, ENSG00000213026, CCDC25, RN7SL160P, HSCB, SSR1P2, FOXF1,
ENSG00000213157, RNU4-73P, CDK9, AC026462.2, IGBP1C, ENSG00000279805, LINC00330, ZRANB1, MIR762HG, ENSG00000275871, SLC35H1, ENSG00000224807, ENSG00000240375, AL139035.1, AC093734.1, LINC00648, ENSG00000216813, RPL15P17, ENSG00000227836, TRBV11-3, BACE2, PPP1R12A, RCOR3, FBN3, IGHVIII-38-1,
ENSG00000231424, HEMK1, AC002384.1, RPS24P5, SUDS3, ENSG00000231468, AGL, RNF144B, SLC12A6, TMEM222, TFG, LINC02611, ATG9B, ENSG00000242272, C3orf86P, KAZN, ENSG00000271581, ENSG00000282842, LOC105371580, CAPRIN1, EIF2S3, AC107973.1, LOC102723305, AL161729.4, MTCO2P27,
PPP1R8P1, AP002360.3, RNA5SP491, PSMC1P4, ENSG00000227002, AL353052.2, VN1R85P, ENSG00000223867, HSPA12A, SPAG1, ENSG00000274256, LINC01322, ENSG00000176882, MIR122HG, ENSG00000236073, ENSG00000236936, ENSG00000235174, AL365361.1, AC090572.3, AP005329.3, RPL32P18, ENSG00000280186, MYBL2, KCNA6-AS1, LOC124900425,
RNY1P4, UBE2D4, OR6C70, AC010745.4, DLG2, ENSG00000172746, ENSG00000249755, PTTG1P2, ENSG00000280904, AC019080.5, LINC01235, KCNK2, MPP2, ENSG00000278324, AKR1B15, RNA5SP180, ENSG00000273484, RNU6-681P, ENSG00000233751, GRAMD1A, CAPNS1, USP34-DT, FOXI2, ENSG00000255125, ENSG00000279131,
DNAJB6P1, PLEK, KMT2C, C5orf46, ENSG00000258675, GUCY2GP, ENSG00000232334, H3P32, SAV1, BICDL2, GDA, LAT2, GPC5, PIKFYVE, RPL12P25, RBM18, RN7SL321P, ENSG00000228146, B3GALT4, LINC01553, ENSG00000251605, ENSG00000261410, ZNF10, ENSG00000271547, AMT,
FNDC8, AC064801.1, SPINK9, EBF1, ENSG00000245910, RFKP6, ENSG00000257985, H3C11, NEUROD4, ENSG00000242162, SPCS3, ZBED3-AS1, AL161645.1, ENSG00000280040, ARAP1-AS2, GPAT3, MIR3690, AC012511.1, RNU1-119P, TNFAIP2, RAB3IP-DT, ASAH2, TRAJ13, EIF3J, RPSAP25,
GADD45B, L3MBTL1, DEPDC4, DNM1P47, RNA5SP377, LYG2, STON2, LOC124900537, LINC01445, WASHC2C, LOC124902694, PFKL, ZSCAN18, CACNG5, FLNC, FHIP1A-DT, RN7SKP8, LINC03135, TMEM213, AC103564.1, MPZL1, ENSG00000258778, RNU6-998P, ENSG00000250347, ENSG00000248101,
LRRC1, AP005482.2, MAGEE1, SIRT3, ENSG00000213645, DYNLT2B, SLC17A9, RNU1-15P, ARHGAP25, HLA-V, ENSG00000227313, RPSAP16, ENSG00000283669, LOC100421074, NRXN3-AS2, ENSG00000243055, AC105150.1, AC013394.1, LINC01756, AC073539.3, JMJD4P1, ENSG00000261130, SYT3, ENSG00000238837, RPL29P1,
AC091133.1, ENSG00000224172, AC005841.1, MMP1, PPIAP88, GINS2, ENSG00000250644, ENSG00000234041, ASPA, PANX3, ENSG00000215023, AL391335.1, SIPA1, KRT8P31, RNA5SP51, ENSG00000225665, ARHGEF38-IT1, CPNE6, SCAF1, MTX2, AC093702.1, DRC10, ENSG00000273345, ENSG00000271586, AC125421.2,
BTNL12P, TFAP2E, LCE1A, ZSWIM5, LBHD2, LOC403312, KDSR-DT, AC078880.2, PSG1, NKX6-2, AC092327.2, ZNF263, AC010168.2, ENSG00000280365, VSNL1, SCG5-AS1, RN7SL634P, ENSG00000217897, ENSG00000267370, ENSG00000219507, PGGHG, ENSG00000225328, AL590302.2, MRPS9, SNORD1B,
HCCS, ENSG00000234784, RALGPS1, ENSG00000255465, RPRM, ENSG00000270512, OPN4, AC092675.2, RN7SL556P, RNU6-695P, ENOX2, OVGP1, SCARNA13, ENSG00000266929, AC021491.3, ADAMTSL4, ENSG00000228201, AC009411.1, ENSG00000280397, SLCO2B1, AC093627.1, LOC105371129, MIR6797, TPSG1, NRP2,
AP003119.3, OBSCN, ENSG00000183308, EIF4BP5, AC120498.9, ENSG00000279136, LOC124904478, HOOK2, CLIC1, CUL7, PDZK1, RN7SL622P, NT5DC4, AC008972.1, MIR4429, C11orf91, SMARCAD1-DT, AC233728.1, LIMK2, ENSG00000274396, CCDC86-AS1, AL049780.1, LOC124900524, SENP3, MAGOH,
ATP6V0D1, KLHL21, FNIP1, RPL6P21, ENSG00000232273, AC015987.1, EIF2AK4, ENSG00000230258, C11orf98P1, SLC25A5P5, PLPP3, ENSG00000249772, RNU4-22P, LDB2, AL133330.1, FCGR1BP, BPIFA1, GSG1L, RNU6-403P, YWHAB, ENSG00000283549, ENSG00000261072, ISM1, AC084117.1, GJB5,
TNFAIP8, LINC01697, MIR5688, AC108449.3, ZNF763, ENSG00000257271, AC005779.1, EDEM2, NFATC2IP, MIR3667HG, PSAT1, AC087311.2, AC027088.2, ENSG00000223506, GH2, RPL23P8, RNF7, TMPRSS6, ENSG00000235549, SYBU, PAIP1, ENSG00000283249, ENSG00000260714, ENSG00000281741, F2,
RN7SKP103, SAILR, RFKP3, ENSG00000227236, AP005131.1, ENSG00000279479, USP32, MED15P9, ACBD7, BEND4, LOC101060164, ENSG00000263798, MCPH1-DT, PSG7, AC022001.3, MAPK13, ENSG00000214646, ENSG00000237522, CHST8, AGR2, LINC02944, SEPTIN7P6, COX6CP12, LTK, PLCG1-AS1,
SLC25A5, KCNMA1, AC093423.2, ENSG00000267750, RSPH3, RHOQ, BX640515.1, ENSG00000254065, ZFP64, GIPC1, PRKAG1, HJV, LRIT2, GIGYF1, AC068831.6, SHH, CLINT1, FAM227B, SNHG29, TRAV22, CCNP, CEP162, ENSG00000276412, ENSG00000234393, RPS20P28,
STAG3L1, MIR4510, RPL7P28, MEP1B, SACS, ENSG00000251298, SP140, TNFSF8, OR5C1, FAM167A, CATSPER1, RPS2P13, NUDT16L1, AKR1E2, DAPL1, ENSG00000253887, MAX, GFAP, LOC100500719, ETAA1, CDK2, AL355537.1, AL391421.1, CADPS, CROCC,
ENSG00000227838, AL357127.1, BORCS8, AP001160.4, ENSG00000213264, CFHR5, ENSG00000279227, HMGB1P50, LOC124900210, AC105393.2, FAM3D, SLC38A5, TCF15, MICOS10-DT, ENSG00000261197, AC009145.3, CSTB, ENSG00000228312, TMPRSS13, ENSG00000225169, RPL5P28, RNU6-379P, RPL19P6, IGHJ2P, AC114814.1,
SAT1-DT, SOFU1, RPLP0P3, ENSG00000253669, ENSG00000265815, AL138921.2, AGAP3, AP003500.1, LOC100420801, SNORD38B, FAM161A, ENSG00000248996, ENSG00000227176, RARA-AS1, AC009560.1, MTND3P19, ZIC2, ARHGAP29, TRPC7, ENSG00000256176, ENSG00000269954, OMP, PDCD6IP, RNU6-527P, ENSG00000282922,
AP001978.1, ENSG00000186508, CNTN2, CRBN, ENSG00000270409, PXDN, SLAMF9, ADD1, PCDHB13, SLC16A11, CDH3, TGM1, LDHA, DNAH6, ENSG00000228482, ECRG4, SELP, ENSG00000263884, ZFP42, SNORA32, MTA1, BLTP3B, TAS2R2, HS6ST1, ENSG00000228347,
ATOH1, LOC105372295, PSRC1, CERS3, SLC7A2, LINC02380, KDR, AC090164.3, LSMEM2, CLCN3P1, RN7SL178P, ENSG00000202360, ENSG00000226013, AC079313.2, LINC01898, FAM120A, ENSG00000260991, RNA5SP444, KLHL13, GNPDA1, ENSG00000229107, ENSG00000250922, PRR3, COPS8, ENSG00000230124,
CIZ1, ENSG00000259094, ENSG00000205971, MIS18BP1, N4BP3, BRICD5, STXBP5-AS1, Z68871.1, ENSG00000225807, TRAF3, ENSG00000279296, ENSG00000277583, AP001267.1, ADGRL1-AS1, WSCD2, PRR23E, ENSG00000236017, PSMB10, TADA2A, LINC01179, ENSG00000226652, LINC00960, CNIH1, AL121829.2, SFTPA1,
LOC105369308, LOC124904975, RPS4XP8, DOT1L-AS1, ENSG00000215905, CAMKMT, ENSG00000254953, BAG5, RPS3AP18, ENSG00000280285, TRIM6, LCN10, SNORD116-20, VPS26BP1, ENSG00000280156, ATPAF2, RN7SL543P, C5orf24, ANKRD55-AS1, WDR74, GOLGA2P5, ENSG00000280173, DDX19A, ENSG00000239256, AC015878.2,
RUNX3, AC079942.1, RNU11-4P, MIR4255, DEFB116, LOC124900441, LDB1, ENSG00000277705, ENSG00000226747, ENSG00000252989, GABRA3, CWF19L1, TTC23L, MIR326, ENSG00000261604, FBXO36, MIR8077, RNA5SP494, ERMN, SLC2A1-DT, RNASE9, TEX28, KHDC1, RNPEP, ZBTB24,
SMYD4, BEX2, AL121885.3, NDUFAF1, POTEF, RPL21P45, DIP2A, VPS4A, EPB41L5, ZNF845, AC009159.1, AC117945.1, AC005746.2, ENSG00000198788, ETNK2, ACOT11, AL390778.1, AC022035.1, RPS27, ARHGEF2-AS1, AC099687.1, TAS2R41, IMP3P1, OR7G1, ENSG00000225238,
ENSG00000237460, LINC01826, MIR3174, ZNF138, SSX3, RNU6-911P, DIAPH1-AS1, ENSG00000169093, MIR6766, ENSG00000215409, ZNF394, PITPNA, AC114812.2, AL359711.2, AC243829.2, AC139530.1, AP001429.1, SMARCA2, ENSG00000281420, ENSG00000105694, SPMIP3, RBM4, SCN7A, MYDGF, AL139412.1,
PHLPP1, AC005920.2, KCNS3, XXYLT1-AS2, ENSG00000224851, EMD, ENSG00000241815, RAB2A, MTCO2P4, ZBTB11-AS1, IL32, RNU7-88P, AC090049.1, CERS1, ENSG00000228275, ABCB10, HTR3E-AS1, ENSG00000256591, TRIB2, TTC17, RBM33, SARS1, DDX11L5, ENSG00000232057, LOC100422528,
AL121985.1, UBQLN1-AS1, VSTM2A, ENSG00000251345, RAPGEF4-AS1, ANKRD45, DYDC1, AL121796.1, ENSG00000271101, TCP10L3, POMC, RPL17-C18orf32, GLB1L2, RN7SL130P, AP2A2, LOC124907880, ENSG00000283277, WDR17, AL606970.1, DPP9, YIPF3, ENSG00000266416, ENSG00000227962, ARHGAP18, AC090409.1,
SPRYD3, ENSG00000254320, FBXW11, PER3, DTNA, CYP17A1, LALBA, ACAT1, GATA2, AK2, RBM14-RBM4, AL137076.1, KYAT1, VCF1, SMCR2, LCE3A, AC005863.1, ENSG00000267088, GPR19, AL596244.1, ETV4, RN7SL390P, ENSG00000234627, RPL7L1P12, ENSG00000241134,
AC008662.1, ENSG00000251312, IBA57-DT, CCRL2, TCEA3, AC008764.5, IFIH1, PIGO, CLCNKB, AURKAIP1, RPL39P16, ENSG00000229664, AC012065.4, ENSG00000214330, LINC01902, LOC124905349, ENSG00000237601, ENSG00000250343, ENSG00000248491, IDO2, FN1, DUX4, ENSG00000253712, RN7SL648P, ARG2,
VEZT, RNF169, AC090246.1, DIAPH3, GPR176-DT, FANCD2, ENSG00000227254, ATP5F1C, SVEP1, SNORA77B, DPPA5, ENSG00000182257, MIR6760, PACS2, AL137244.1, ZEB1, ENSG00000280407, LINC01526, RNU6-431P, GTPBP1, AC026368.1, LINC01449, ENSG00000200783, RPF2, NRK,
LAP3, LINC02225, AC018511.1, KIAA1549, FLJ20712, MAGEB3, PTPN12, RN7SL213P, ABCA11P, AC080078.1, LINC00668, C8B, KBTBD12, AC023830.3, OIP5-AS1, TUBAP2, ENSG00000227201, ORMDL3, LINC02270, ENSG00000254601, AL354984.2, ENSG00000279174, PHLDA1, RPS7P10, MAP4K2,
PTPN7, MROH5, SAA4, AC131238.1, ENSG00000255327, GCSHP2, LOC100419572, RNU6-933P, ZNF701, ERAS, DNAJC18, ENSG00000236698, AC126177.8, TMEM109-DT, VPS37A, ENSG00000213411, AC005746.3, TSPAN9-IT1, EMC9, ENSG00000150526, GGA1, LOC100421330, ENSG00000230053, ENSG00000253945, AC087620.1,
LNCMB2, ENSG00000279785, ENSG00000258851, RPS6KL1, MIR551A, ENSG00000261635, LDLRAP1, IPPK, AC004542.2, RTN4RL1, ENSG00000248668, PIGBOS1, ENSG00000279649, ENSG00000280225, POGLUT1, AC007014.2, ENSG00000224808, ENSG00000271631, DENND6A, ENSG00000277653, STAT4, ENSG00000204860, ENSG00000279617, ENSG00000280024, ENSG00000279729,
AC005229.4, AASDH, ENSG00000238041, DIO2, KLHL25P1, LINC01429, NDUFB1P2, AC040904.1, ATP5POP1, TRIM28, SLC44A3, ENSG00000255727, IPMK, PAPSS1, ENSG00000253364, SLC60A1, CLCNKA, ENSG00000283529, PTGER2, ENSG00000266950, ENSG00000267269, LOC124900407, LINC02199, PHF11, MAPRE3,
ENSG00000237685, MIR571, PDE3B, SNHG18, GDAP1, TDRD9, UCP2, ENSG00000264488, THAP12, ENSG00000240048, P2RY12, ENSG00000272297, LOC100533628, HOXA3, ENSG00000257989, ENSG00000180172, MMP3, AC026620.1, GFOD2, LOC107984010, RNA5SP47, NPTN-IT1, BRAP, ENSG00000242337, RPL7AP54,
GAPVD1, MT3, TSPYL6, ENSG00000254842, ENSG00000270344, CNGA1, AC004895.1, RPL35, ENSG00000223419, ENSG00000256518, MYPN, AC004801.3, LINC00479, ENSG00000273249, AC103808.5, SLC50A1, FKTN-AS1, NHLRC1, FHIT, ENSG00000217643, KIAA1671-AS1, SHCBP1, RNA5SP152, MN1, ENSG00000237456,
CRTC3, CREBRF, ENSG00000280202, AC022730.3, SLC7A13, ENSG00000217825, ENSG00000235617, ARHGAP19, AC093277.1, ENSG00000229237, MSL3P1, LINC00536, RNU5A-8P, ASPNAT, JTBP1, METTL21EP, KRT3, MIR1827, EXOSC8, AC023669.2, AL807740.1, RN7SKP185, FBXL19, IGHD4-11, RNF223,
ENSG00000197670, RANBP3L, ENSG00000266153, RPL21, RINL, TMEM167A, BCL2L12, ENSG00000267740, PPATP1, ZNF383, NEUROD2, TSLIG1, AC090679.2, OTUB1, MTCO1P20, ADAM9, AL358790.1, ENSG00000271205, AC068594.1, RUNDC1, KLK11, RGPD3, ZNF627, ENSG00000196390, LINC00324,
NBPF19, ENSG00000272502, AC093459.1, METAP1, ENSG00000234122, ENSG00000236068, LOC100288637, LOC651644, LOC101928266, PSMB8, SBSPON, LOC124908058, TDRD12, LINC01361, AP000402.1, IL17A, AC083900.1, SQOR, ENSG00000266954, GSK3B, C8G, GRM5-AS1, CFAP97, AL160262.1, OR13C7,
ENSG00000271490, ENSG00000237705, RNU1-6P, ENSG00000233674, AL807752.2, PPM1N, DBI, AL096828.3, ZDHHC22, TMEM233, NEK8, AC026355.3, AP000962.1, MIR3591, ENSG00000262681, MIR4441, SNORD115-27, BCORP1, EFCAB13, AC007314.1, ENSG00000272645, LOC124902568, ENSG00000253823, RNA5SP402, CARHSP1,
AL354984.1, CCHCR1, AC069503.3, DDX19A-DT, BICD1, RPL37P9, ENSG00000241228, KCNJ6, ENSG00000243095, GCC1, LOC105372244, RRAS2, TWSG1, AC090186.1, GPC4, PIK3CA, SNORD115-30, MIR3665, PGF, ENSG00000273265, CFAP410, AC126696.1, ENSG00000232492, STIMATE, SNORD115-4,
AC007491.1, ENSG00000280439, AC073389.1, RNU6-318P, AC107308.1, BMS1P10, GPR68, FERRY3, ENSG00000229672, GPC1-AS1, GS1-600G8.3, VN1R64P, USP6, GAN, ENSG00000229299, ANKRD13C, RNU6-369P, AC110285.6, ENSG00000259725, ENSG00000255992, CHKB, ENSG00000250507, MIR223HG, MIR518A2, IFT122,
FRMD4B, AC026367.2, PHB1, ANKRD18B, TSC1, PNLDC1, POMT1, CDKN2AIP, RN7SL834P, ERBIN, CBX1, TDRD15, AP000233.1, ENSG00000232525, ENSG00000270575, OR9S24P, ENSG00000272205, MYO9A, MXD1, VMAC, BRD1, ENSG00000232136, IL27, RNU7-67P, FAM242A,
ENSG00000269667, TACC1, IRF3, FUT7, ENSG00000249057, B3GALNT1, HLTF, YRDC, MIR5583-2, KRT42P, TBC1D8, SAMD4A, BHLHE22-AS1, ENSG00000255642, MIR4317, AP003465.2, MLF1-DT, AC004672.2, ENSG00000249898, IGHD3-16, ENSG00000232314, DDOST, FERP1, ZNF646, LINC02841,
DHRS12, ENSG00000228504, POP4, ENSG00000237141, R3HDM2P1, SHOC2, ENSG00000259319, LOC100418965, SLC30A1, PANK3, ENSG00000248641, ENSG00000270269, HTN1, MIR7157, SNIP1, RNU6-479P, AC079760.1, LY6H, AMIGO1, AC012507.3, PRF1, EXD2, AC082650.1, AC124276.1, ENSG00000245112,
GNG2, PDGFRB, LOC101928708, SCGB1C2, CCDC17, ENSG00000257477, ENSG00000223849, GAPDHP49, FAM13B, AC023115.1, RNU4ATAC12P, LOC124905716, SLC68A2P, LIX1, ENSG00000283390, AC034195.1, LINC00200, AL135910.1, CHD7, TAS2R4, HOMER2, SERPINB1, LOC124900178, SLITRK3, AC091180.3,
CCDC136, AC009505.1, AL359555.1, ENSG00000242992, CLECL1P, ENSG00000280077, GSDMA, AC096558.2, OR13C8, HNRNPA2B1, KRCC1, ALMS1P1, FAM110A, ENSG00000274086, LOC100419515, RNU1-76P, AL391097.2, OR10J2P, KRT18P46, TPM1, AC099541.1, ENSG00000239556, AC022395.1, SNORD114-24, HTR1D,
MCMBP, ENSG00000270469, KRT73, ENSG00000280393, LCMT1-AS1, ENSG00000257198, CD247, DNAI7, ENSG00000256632, AC007922.3, CHMP1B2P, ZNF385D-AS2, ENSG00000250106, DUS3L, FAM43B, SLC52A3, ENSG00000255471, LSM5, H4C4, LOC124900352, AL355810.1, LOC644169, ENSG00000258527, ENSG00000259217, MGAT5,
CBLIF, TP53, LRRC3B, EPHB1, LOC442497, ARID5A, DPP3P2, SLC5A10, GCNT2P1, RPS2P29, SPATC1L, AL162632.3, UCK1, RN7SL684P, AC008632.1, UROC1, NXPH2, KIAA0232, AC005908.2, ENSG00000277035, CBX5, ENSG00000226213, KIAA0087, ZNF878, FAM86JP,
AC092720.1, LOC102606466, IFT52, B3GNT7, COPS2, ENSG00000237797, SLC47A1P1, PLEKHO2, ENSG00000219926, AC099811.5, ENSG00000249942, MSL2, CIPC, BTG2, KCNIP4-IT1, ENSG00000101883, NANOS2, MINDY2, AL008726.1, ENSG00000237719, ENSG00000279988, SNX15, ENSG00000233827, UGT2A3, C22orf23,
ZNF8, KRTAP5-9, HMGB3P4, DCTPP1, KLRB1, ENSG00000283219, MIR8082, CDKN1A, C18orf54, MIR6738, GLYCAM1, PBXIP1, OBI1-AS1, TRBV4-2, ISL1-DT, RNU1-148P, SNORA18, AL353811.1, SEMA6C, LINC00316, TET2, ENSG00000277563, LOC100130331, ENSG00000281126, ENSG00000158482,
FBLN7, ENSG00000234881, ENSG00000197943, SNX21, RBM11P1, CHCHD2P1, FCRL1, SPTBN4, AC135279.4, TAF2, LINC02314, RPL27P1, PDE9A, ENSG00000237094, ENSG00000240793, ENSG00000214900, PAGE4P1, MIR487A, SLC27A5, RNU7-169P, TRABD-AS1, MIER1, TRIM2, MYL12B, AC073409.1,
C2orf69P1, ENSG00000229616, ENSG00000226803, ZNF888, CBLL1, MIR26A2, NME9, SHCBP1L, MAFA, BTNL9, RNF44, CCL20, RNU6ATAC31P, GTSF1, AC021549.1, LINC00567, CZIB-DT, HES2, ENSG00000220267, ENSG00000232196, ELMOD2, PCDHB15, ENSG00000228218, TTC1, LOC105369167,
LOC100421116, ENSG00000259162, IMMT, LOC112268411, AKR7A3, AC084781.1, ZNF8-ERVK3-1, AC025259.1, SON, ENSG00000196301, AL512408.1, RPS4Y1, CNTN6, ENSG00000265982, ENSG00000230309, RPS2P36, LRRN4, ENSG00000278334, MIR4767, NFE2L3, RHBDF1P1, TMEM31, LINC02864, MIR3196, RNU1-149P,
LOC401913, POM121L13P, ENSG00000277599, CEP83, AC079793.1
